# monovalent inorganic cation homeostasis (GO:0055067)

Organism: Caenorhabditis elegans
Source: WormEnrichr library Coexpression Predicted GO Biological Process 2018
Set type: genes predicted for the term from their co-expression with genes already linked to it

Genes (167):
aqp-7 T16G12.1 nhl-1 acl-7 kin-29 ace-2 deb-1 gcy-28 pcp-4 emb-9 tax-6 vha-12 catp-7 kcc-2 mrp-1 nhx-8 mlt-7 tmc-1 ncr-1 snf-3 vha-6 erm-1 pcp-1 slo-2 bar-1
saeg-1 unc-54 B0303.11 alp-1 dlk-1 lfe-2 Y32F6A.4 unc-68 slo-1 lin-14 ctsa-3.1 gcp-2.1 dhcr-24 soc-2 slc-36.2 gtl-1 eat-6 adt-2 C14H10.3 gpd-2 camt-1 gta-1 mlc-1 Y70G10A.3 pde-4
gbb-1 rig-6 bli-3 vha-16 mca-2 K02F3.2 kcc-1 pgp-12 pgp-10 lin-18 madf-9 fut-8 inx-16 C18B2.5 cpna-1 gcy-12 itr-1 Y32F6B.1 haf-9 prdh-1 pat-12 myo-1 ctsa-2 pde-6 unc-13
eps-8 pat-2 myo-3 cept-1 kin-1 twk-8 plc-1 C38H2.2 strt-10 tdo-2 mans-2 nkb-3 tat-2 unc-49 cpz-2 aldo-1 unc-82 nep-2 smp-2 ceh-18 bcat-1 tpa-1 pgp-3 unc-52 mxl-3
lev-11 got-1.2 abt-4 jph-1 lgc-50 klf-1 pcp-2 catp-5 nhx-2 tub-2 vab-19 gon-1 acy-3 pept-1 hif-1 mgl-2 unc-22 egl-15 abts-3 sdha-1 kin-2 vha-5 unc-36 sma-10 eef-1A.2
unc-43 haf-4 fshr-1 bas-1 fbl-1 pcp-3 mup-2 csq-1 trak-1 hda-4 asb-2 sma-5 nkb-1 Y16B4A.2 ZC190.4 F21D12.3 fozi-1 C04E12.4 him-4 aat-5 F56F10.1 unc-15 gba-1 AC3.5 let-805
tom-1 mca-3 pept-3 Y47G6A.5 act-5 gly-5 egl-10 egl-8 vha-20 gas-1 daf-12 egl-19 mbl-1 unc-9 myrf-1 dpyd-1 R07E3.1
